GO term: DNA polymerase activity
Species: Homo sapiens
Database: Gene Ontology annotations
Description: Catalysis of the reaction: a 2'-deoxyribonucleoside 5'-triphosphate + DNA(n) = diphosphate + DNA(n+1).
Identifier: GO:0034061
Parent terms: is a nucleotidyltransferase activity; is a catalytic activity, acting on DNA
Child terms with annotated genes: DNA-directed DNA polymerase activity (35); DNA nucleotidylexotransferase activity (1); RNA-directed DNA polymerase activity (20)
Aspect: molecular function
Evidence codes: EXP inferred from experiment; IEA electronic annotation; ISS sequence or structural similarity

Genes annotated directly (14):
- DNTT (DNA nucleotidylexotransferase): enables, EXP PMID:11473582; EXP PMID:16371131; EXP PMID:8163485; IEA
- POLA1 (DNA polymerase alpha 1, catalytic subunit): enables, EXP PMID:26975377; EXP PMID:893425; EXP PMID:9518481; IEA
- POLD1 (DNA polymerase delta 1, catalytic subunit): enables, EXP PMID:19074196; EXP PMID:20334433; IEA
- POLE (DNA polymerase epsilon, catalytic subunit): enables, ISS; IEA
- POLG (DNA polymerase gamma, catalytic subunit): enables, EXP PMID:10827171; EXP PMID:11477093; EXP PMID:11897778; EXP PMID:15167897; 7 more
- POLH (DNA polymerase eta): enables, EXP PMID:20388628; EXP PMID:27284197; EXP PMID:38212351; IEA
- POLI (DNA polymerase iota): enables, EXP PMID:11013228; EXP PMID:11387224; EXP PMID:20388628; EXP PMID:27555320; 1 more
- POLK (DNA polymerase kappa): enables, EXP PMID:11024016; IEA
- POLL (DNA polymerase lambda): enables, EXP PMID:10887191; EXP PMID:10982892; EXP PMID:12809503; EXP PMID:14627824; 3 more
- POLN (DNA polymerase nu): enables, EXP PMID:12794064; EXP PMID:16787914; IEA
- POLQ (DNA polymerase theta): enables, EXP PMID:14576298; EXP PMID:22135286; EXP PMID:25775267; EXP PMID:27311885; 2 more
- PRIMPOL (primase and DNA directed polymerase): enables, EXP PMID:24126761; EXP PMID:24207056; EXP PMID:25746449; IEA
- REV3L (REV3 like, DNA directed polymerase zeta catalytic subunit): enables, EXP PMID:24449906; IEA
- TERT (telomerase reverse transcriptase): enables, EXP PMID:21602826; EXP PMID:29695869; IEA

Genes annotated directly: enables, IEA (14):
ERVK-10, ERVK-11, ERVK-18, ERVK-19, ERVK-25, ERVK-6, ERVK-7, ERVK-8, ERVK-9, HERVK_113, O00370, POLB, POLM, REV1

Further genes annotated to more specific terms (15):
POLE3, POLE4, DKC1, A0AAQ5BHU3, POLE2, Homo sapiens (human) Vertebrate telomerase RNA (ENSG00000277925.1), CHRAC1, POLG2, TERF1, POLD4, POLD3, NYNRIN, TEP1, PTGES3, TERF2
